# hsa-miR-525-3p

Organism: Homo sapiens
Source: Enrichr library TargetScan microRNA 2017
Set type: predicted targets of a microRNA
Resource: http://www.targetscan.org/

Genes (464):
AATF ABCC5 ACSS1 ACTB ADAMTS6 ADAT2 ADM5 AFAP1 AGPAT5 AHCYL1 ALPG ANK1 ANK3 ANKRD23 ANKRD52 AP1M1 APOLD1 AQP5 ARHGAP35 ARSA ASAP1 ASB13 ASCC2 ATF5 ATP5IF1
ATP6V1B2 ATP8A2 ATXN3 AXL B3GALT6 B3GAT1 B4GALT1 BAIAP2 BCAR1 BCORL1 BET1L BLCAP BTN2A1 C10orf55 C1QTNF8 C22orf23 C2CD4C C3orf70 CABIN1 CACNA2D2 CACNG8 CBX6 CCDC127 CCDC74A CCDC74B
CCDC88C CCND3 CCR5 CDC16 CDH11 CDK5RAP2 CDK6 CDS2 CEACAM7 CFAP410 CFC1 CHD5 CHERP CHGA CHRNA4 CHST3 CLMN CLYBL CMKLR1 CMPK1 COL17A1 COL5A1 CPN2 CPPED1 CROCC
CRTC1 CRY2 CSDE1 CSNK1G2 CTNND2 CTSB CYB561 DAB2IP DAG1 DDN DDX21 DDX31 DENND11 DGKZ DISC1 DLC1 DLG2 DLGAP2 DLX2 DNAJB2 DNAL1 DOCK8-AS1 DPF1 DUSP15 DUSP19
EBF1 EDC3 EEPD1 EFNB1 EFR3B EGR1 EGR3 ELFN2 ELOVL2 EMILIN3 ENGASE EPHB4 EPOP ERC2 ESRRB FAM13A FAM228A FAM53A FAM89B FAM91A1 FBXO34 FBXW5 FFAR3 FGB FHIP2B
FLYWCH1 FNBP1 FOXD1 FOXE1 FOXN3 FOXO3 FRG2 FSD2 FSTL1 FXYD5 GFI1 GGNBP2 GID8 GINS4 GJD3 GLYCTK GM2A GMEB2 GNA13 GNA15 GNB4 GNL1 GPR107 GPR65 GPR88
GPRIN1 GRB10 GRID1 GRIK3 GRK2 GSTM3 GTF2I H2AJ H2BC21 HABP2 HAP1 HES1 HES5 HIP1R HIPK2 HLX HOXC5 HOXC6 HOXC9 HRH3 HS6ST1 HSD11B1L HSPA12B ICA1L IER2
IGF2BP1 IGF2R IKBKB IKZF1 IL22RA2 INHBB IQCE IRF1 IRGQ IRX5 ISCU ISLR2 JMJD4 KCNA5 KCNJ10 KCNK13 KCNQ5 KDELR2 KDELR3 KDM4B KIAA1755 KIF13B KLF13 KLHDC10 KLHL28
KLLN KPNB1 KRT85 KSR2 LCN15 LDAH LHFPL3 LPIN1 LRCH2 LRPAP1 LRRC8A LSM14B LSS LTBP2 LTK MAB21L3 MAEA MAGEA4 MAGI2 MAML1 MAP4K2 MARVELD1 MATCAP1 MAVS MBOAT2
ME1 METTL16 MICOS10 MLST8 MN1 MPRIP MTG2 MTUS2 MYCL MYO5A NACC1 NAP1L5 NCALD NDFIP1 NDUFS3 NEIL2 NEURL1B NGB NKAIN3 NKPD1 NKX3-2 NOL12 NOS3 NPAP1 NRL
NTN1 NTNG2 NUCKS1 NUDCD3 NUFIP2 NUMA1 OLIG1 OR2C3 OSGIN1 PAK4 PAPOLA PARD3B PARD6G PCYT2 PDCD10 PDK3 PDLIM5 PDPK1 PDX1 PDXK PDZD7 PEAK1 PGP PHC2 PHLDA2
PHLDB1 PIP5K1C PITPNM3 PITX1 PKN2 PLCG1 PLEKHJ1 PLEKHO2 PLIN1 PLXNB3 PML PNPO POM121 POM121C POTEF PPP1R10 PPP1R16B PPP2R5C PRDM13 PRKN PRP4K PRRC2B PRRG1 PTP4A1 QSOX2
RAB11FIP4 RAB8A RABGEF1 RALGDS RANBP10 RAPGEF1 RBM14 RBM33 RBMS2 RBPJL REPIN1 RFC2 RHOBTB2 RHOF RHPN1 RIMBP3 RIMBP3B RIMBP3C RIMS3 RIMS4 RNASEH2C RNF40 RPA1 RRP7A RS1
RSL24D1 S100PBP SACK1H SACM1L SALL3 SAP30L SAPCD2 SCARB1 SCRT2 SDCBP SDK2 SEC22C SEC62 SEMA4D SEMG1 SEPTIN4 SEPTIN6 SF3B3 SGK1 SGTA SH3BGR SH3BP4 SHC3 SHF SHOX
SIRT3 SKI SLC12A6 SLC16A6 SLC24A4 SLC25A12 SLC25A42 SLC25A48 SLC2A12 SLC37A4 SLC38A3 SLC44A4 SLC48A1 SLC4A11 SLC66A2 SLC7A14 SLC8B1 SLC9A8 SLITRK1 SMAD2 SMG7 SNED1 SNX19 SNX27 SNX29
SOCS3 SOWAHD SOX1 SPN SPNS2 SPPL2B SPPL3 SPRY1 SPTB SRGAP3 ST6GALNAC6 STMP1 STN1 STRN SUN1 SUSD2 SUSD6 SYCE2 SYT11 SYT7 SZRD1 TBC1D22A TBC1D22B TBC1D9 TBXA2R
TCEA3 TCL1A TEC TEKT4P2 TENM4 TEX22 TFAP2B TFDP3 TFF2 THTPA TIGD3 TIPE1 TKFC TLX3 TMEM132E TMEM150A TMEM158 TMEM192 TMEM250 TMTC1 TNFRSF25 TNN TOLLIP TP53I11 TRAF7
TRAM2 TRIM9 TSPAN33 TTBK1 TTC3 TTLL12 TVP23A TXNRD3 UBE2QL1 UBFD1 UNC13A UNC5C USP31 USP48 VANGL1 WBP2 WDR26 WNT10B XPNPEP3 YJU2B ZBTB18 ZBTB45 ZC3HAV1 ZC3HC1 ZFP36L2
ZFPM2 ZFTRAF1 ZIC3 ZIK1 ZNF175 ZNF33B ZNF395 ZNF516 ZNF578 ZNF587 ZNF618 ZNF621 ZNF652 ZNF701
